microRNA: hsa-miR-3120-3p
Species: Homo sapiens
Database: DIANA-TarBase v9

Targets supported by Chimeric fragments (1):
WEE1

Targets supported by PAR-CLIP (68):
- SLC71A1 (solute carrier family 71 member 1)
- SMAD7 (SMAD family member 7)
- SLC11A2 (solute carrier family 11 member 2)
- RCAN3 (regulator of calcineurin 3)
- SMIM13 (small integral membrane protein 13)
- PGD (phosphogluconate dehydrogenase)
- KRT10 (keratin 10)
- C1orf21 (chromosome 1 open reading frame 21)
- MDM2 (MDM2 proto-oncogene)
- PSAT1 (phosphoserine aminotransferase 1)
- CUX1 (cut like homeobox 1)
- ZNF85 (zinc finger protein 85)
- PDE4D (phosphodiesterase 4D)
- ARHGAP12 (Rho GTPase activating protein 12)
- KLHL15 (kelch like family member 15)
- CENPT (centromere protein T)
- POLE (DNA polymerase epsilon, catalytic subunit)
- DDX21 (DExD-box helicase 21)
- CACUL1 (CDK2 associated cullin domain 1)
- STK33 (serine/threonine kinase 33)
- MAP3K21 (mitogen-activated protein kinase kinase kinase 21)
- IPO8 (importin 8)
- SURF4 (surfeit 4)
- SPRY2 (sprouty RTK signaling antagonist 2)
- TUBB (tubulin beta class I)
- SRSF10 (serine and arginine rich splicing factor 10)
- HSP90AB1 (heat shock protein 90 alpha family class B member 1)
- ZMAT3 (zinc finger matrin-type 3)
- RASGEF1B (RasGEF domain family member 1B)
- SCNM1 (sodium channel modifier 1)
- TMBIM6 (transmembrane BAX inhibitor motif containing 6)
- PPA1 (inorganic pyrophosphatase 1)
- ASNS (asparagine synthetase (glutamine-hydrolyzing))
- RAB3IP (RAB3A interacting protein)
- ZFHX4 (zinc finger homeobox 4)
- PCBP2 (poly(rC) binding protein 2)
- PKM (pyruvate kinase M1/2)
- SCD (stearoyl-CoA desaturase)
- ARL8B (ARF like GTPase 8B)
- RTRAF (RNA transcription, translation and transport factor)
- ZNF518A (zinc finger protein 518A)
- RINT1 (RAD50 interactor 1)
- CD2AP (CD2 associated protein)
- COX5B (cytochrome c oxidase subunit 5B)
- ID4 (inhibitor of DNA binding 4)
- TRA2B (transformer 2 beta homolog)
- ITGA9 (integrin subunit alpha 9)
- EXOC1 (exocyst complex component 1)
- H1-0 (H1.0 linker histone)
- HDAC1 (histone deacetylase 1)
- MTHFD2 (methylenetetrahydrofolate dehydrogenase (NADP+ dependent) 2, methenyltetrahydrofolate cyclohydrolase)
- PAQR3 (progestin and adipoQ receptor family member 3)
- RPUSD3 (RNA pseudouridine synthase D3)
- DCAF7 (DDB1 and CUL4 associated factor 7)
- LPAR1 (lysophosphatidic acid receptor 1)
- SESN2 (sestrin 2)
- CCND1 (cyclin D1)
- ELL (elongation factor for RNA polymerase II)
- MAP3K7 (mitogen-activated protein kinase kinase kinase 7)
- MDN1 (midasin AAA ATPase 1)
- OCLN (occludin)
- IQSEC1 (IQ motif and Sec7 domain ArfGEF 1)
- RSBN1 (round spermatid basic protein 1)
- AKAP19 (A-kinase anchoring protein 19)
- INSR (insulin receptor)
- IVNS1ABP (influenza virus NS1A binding protein)
- SRSF11 (serine and arginine rich splicing factor 11)
- SYPL1 (synaptophysin like 1)
